# Adenylyl cyclase class-3/4/guanylyl cyclase

Organism: Homo sapiens
Source: Harmonizome dataset InterPro Predicted Protein Domain Annotations
Set type: protein domain
Association: protein-protein domain associations by sequence similarity to domain signatures
Measurement: association by computational motif search

Genes (18):
GUCY1A2 ADCY3 ADCY8 ADCY2 ADCY10 NPR2 GUCY1B1 ADCY9 GUCY2F GUCY2C ADCY1 ADCY6 ADCY7 GUCY1A1 GUCY2D ADCY5 NPR1 ADCY4

Link: https://www.ebi.ac.uk/interpro/entry/IPR001054
